Organism: Canis lupus familiaris
Source: Gene Ontology annotations
Aspect: molecular function
Evidence codes: IBA biological aspect of ancestor; IEA electronic annotation

Genes annotated directly (2):
- ACD: enables, IEA
- PIF1 (PIF1 5'-to-3' DNA helicase): enables, IEA

Genes annotated directly: enables, IBA; IEA (4):
- LOC100686745
- PINX1
- POT1 (protection of telomeres 1)
- TEN1 (TEN1 subunit of CST complex)

GO term: telomerase inhibitor activity
Binds to and stops, prevents or reduces the activity of telomerase.
Identifier: GO:0010521
Parent terms: is a enzyme inhibitor activity
